atf2
Homo sapiens, Harmonizome dataset GeneRIF Biological Term Annotations

activating transcription factor 2. This gene encodes a transcription factor that is a member of the leucine zipper family of DNA binding proteins. The encoded protein has been identified as a moonlighting protein based on its ability to perform mechanistically distinct functions This protein binds to the cAMP-responsive element (CRE), an octameric palindrome. It forms a homodimer or a heterodimer with c-Jun and stimulates CRE-dependent transcription. This protein is also a histone acetyltransferase (HAT) that specifically acetylates histones H2B and H4 in vitro; thus it may represent a class of sequence-specific factors that activate transcription by direct effects on chromatin components. The encoded protein may also be involved in cell's DNA damage response independent of its role in transcriptional regulation. Several alternatively spliced transcript variants have been found for this gene [provided by RefSeq, Jan 2014] (NCBI Entrez Gene Database, 1386)

Set type: biological term
Association: gene-biological term associations from literature-supported statements describing functions of genes
Measurement: association by literature curation

Genes (51):
- MIR26B (microRNA 26b)
- HBG1 (hemoglobin subunit gamma 1)
- CREB1 (cAMP responsive element binding protein 1)
- ATF7 (activating transcription factor 7)
- TP53 (tumor protein p53)
- MAPKAP1 (MAPK associated protein 1)
- PTGS2 (prostaglandin-endoperoxide synthase 2)
- PLK3 (polo like kinase 3)
- HMOX1 (heme oxygenase 1)
- PRKCE (protein kinase C epsilon)
- RELA (RELA proto-oncogene, NF-kB subunit)
- MYC (MYC proto-oncogene, bHLH transcription factor)
- MAPK9 (mitogen-activated protein kinase 9)
- CCN2 (cellular communication network factor 2)
- HDAC3 (histone deacetylase 3)
- DUSP10 (dual specificity phosphatase 10)
- RETN (resistin)
- IL23A (interleukin 23 subunit alpha)
- DDIT3 (DNA damage inducible transcript 3)
- GSTP1 (glutathione S-transferase pi 1)
- ATM (ATM serine/threonine kinase)
- ATF3 (activating transcription factor 3)
- PTEN (phosphatase and tensin homolog)
- ATF2 (activating transcription factor 2)
- FOSL2 (FOS like 2, AP-1 transcription factor subunit)
- MAPK8 (mitogen-activated protein kinase 8)
- STAT3 (signal transducer and activator of transcription 3)
- MAFA (MAF bZIP transcription factor A)
- PDX1 (pancreatic and duodenal homeobox 1)
- DUSP1 (dual specificity phosphatase 1)
- VEGFA (vascular endothelial growth factor A)
- NEUROD1 (neuronal differentiation 1)
- YTHDC2 (YTH N6-methyladenosine RNA binding protein C2)
- MITF (melanocyte inducing transcription factor)
- MIR29A (microRNA 29a)
- NCOA6 (nuclear receptor coactivator 6)
- MAPK14 (mitogen-activated protein kinase 14)
- IL1B (interleukin 1 beta)
- FOS (Fos proto-oncogene, AP-1 transcription factor subunit)
- ATF4 (activating transcription factor 4)
- MMP2 (matrix metallopeptidase 2)
- CXCL8 (C-X-C motif chemokine ligand 8)
- KLF2 (KLF transcription factor 2)
- SNAI2 (snail family transcriptional repressor 2)
- JUN (Jun proto-oncogene, AP-1 transcription factor subunit)
- VRK1 (VRK serine/threonine kinase 1)
- TCF7 (transcription factor 7)
- ADRB2 (adrenoceptor beta 2)
- GAS6 (growth arrest specific 6)
- INS (insulin)
- MYLK (myosin light chain kinase)
